# retinitis pigmentosa 83

Organism: Xenopus tropicalis
Source: Alliance of Genome Resources disease annotations
Evidence codes: IEA electronic annotation

A retinitis pigmentosa characterized by onset of night blindness in the first decade of life, decreased central vision in the second decade of life, and retinal degeneration that has material basis in heterozygous mutation in ARL3 on chromosome 10q24.32.

Associated genes (1):
- arl3 (ARF like GTPase 3): implicated via orthology, IEA based on ARL3 (Hsa)

Identifier: DOID:0112140
Synonyms: RP83
Parent terms: is a autosomal dominant disease; is a retinitis pigmentosa
